# Myocardial infarction

Organism: Rattus norvegicus
Source: miEAA, MNDR mature

microRNAs (7):
rno-miR-1-3p, rno-miR-133a-3p, rno-miR-140-3p, rno-miR-143-3p, rno-miR-145-5p, rno-miR-30a-5p, rno-miR-30c-5p
